Organism: Homo sapiens
Source: Harmonizome dataset Klijn et al., Nat. Biotechnol., 2015 Cell Line Gene CNV Profiles
Set type: cell line
Association: gene-cell line associations by copy number variation of gene across cell lines
Measurement: copy number variation by microarray

High copy number (608):
CTNNB1, PCM1, FGFR2, CPXM2, PLPP4, GPR26, ASAH1, BARX2, LOC338667, CDON, APLP2, PRDM10-DT, OR8D2, OR8G5, WDR11, OR8D1, LINC01561, ARHGAP32, DDX25, FAM76B, CEP57, MTMR2, CUL5, NPAT, POGLUT3,
EXPH5, C11orf65, ACAT1, WDR11-DT, MIR1260B, LOC100131541, JRKL-AS1, ATM, CCDC82, JRKL, POU2AF2, CHST15, SLC2A3, MAML2, ARHGAP42, PRDM10, BIRC2, DCUN1D5, NKX2-6, ENTPD4, BIRC3, TMEM123, NKX3-1, LOC254896, LOC286059,
SLC25A37, SLC39A14, MMP20, MMP13, MMP8, MMP27, MTMR7, ANGPTL5, MMP12, MMP3, WTAPP1, MMP10, MMP1, SH2D4A, EIPR1, NAT1, MMP7, CEP126, EXTL3, ADRA1A, YAP1, TRMT9B, CFAP300, PDGFRL, NAT2,
DLC1, PPP1R3B, BNIP3L, SLC7A2, DEFA6, LOC100128993, PPP2R2A, MTUS1, TRAPPC12, CNTN5, FAM110C, MYT1L-AS1, LINC00299, ASAP2, MIR597, LINC00298, GSR, UBXN8, MIR4660, ALKAL2, SH3YL1, ACP1, PRAG1, ZDHHC2, MIR548V,
MIR3148, RBPMS, ERI1, LEPROTL1, SARAF, MBOAT4, GTF2E2, FGL1, LINC02209, ADI1, DCTN6, SMIM18, SNTG2, TEX15, RBPMS-AS1, CNOT7, VPS37A, PPP3CC, KLF11, TNFRSF10C, LOC100506274, LOC100506014, LINC01304, INTS10, PPP2CB,
MFHAS1, ITGB1BP1, MBOAT2, MSR1, B3GAT1, GLB1L2, SOX11, CYS1, RPS7, RNASEH1-DT, FBXO25, LOC727944, RNASEH1, LINC01249, ADAM17, LINC01115, WRN, CPSF3, LINC00487, PURG, ID2, ID2-AS1, VPS11, DPAGT1, HINFP,
C2CD2L, H2AX, MIR4697, IGSF9B, HMBS, RRM2, YWHAQ, TMEM18, IAH1, ABCG4, HYOU1, FGF20, MICU3, RAB39A, LINC00589, DYNC2H1, DCDC2C, CLDN23, KIDINS220, FOXRED1, TDRP, TAF1B, GRHL1, PGR, CMPK2,
NCAPD3, C8orf48, NLRX1, SLC37A4, TIRAP, RNF144A, RPUSD4, JAM3, VPS26B, MIR4261, SRPRA, NHERF4, DCPS, TRAPPC4, MIR3656, RPS25, RSAD2, GRASLND, LINC00900, CENATAC, TNKS, SIRAL1, ISY1-RAB43, ISY1, THYN1,
CNBP, RAB43, TPM1, COPG1, PSD3, GSEC, PKNOX2, PUM2, ACAD8, GLB1L3, RPL23AP64, LOC100130507, KIF13B, LOC340357, GP9, SPATA19, DRC12, B3GAT1-DT, NTM, LOC100128239, ANKK1, EFCC1, GRIK4, CFAP92, ST3GAL4,
RAB7A, PSG3, LOC100132731, ACAD9, LINC01565, MCAM, PCSK7, LOC100506317, LOC100128979, LOC653712, NTM-AS1, PSG8, FOXR1, MIR4301, DRD2, RNF26, TAGLN, KIRREL3, LOC100652768, SIDT2, CBL, DSCAML1, UPK2, COLCA1, OPCML,
RPN1, LOC729305, PSG1, TTC12, ZBTB16, C1QTNF5, MFRP, HTR3B, CEP164, USP28, MIR4492, RNF214, BACE1-AS, CLDN25, BACE1, ZW10, SLC41A3, PSG10P, USP2, PAFAH1B2, SLC37A2, TMPRSS5, HEPACAM, NCAM1, CSGALNACT1,
LOC100289650, BCL9L, KIRREL3-AS2, LOC729173, TRIM29, TECTA, ROBO4, ROBO3, CXCR5, CADM1, KIRREL3-AS3, MIR3167, PATE4, HEPN1, TMCC1, FEZ1, NCAM1-AS1, PATE2, PATE1, PATE3, TMEM218, NECTIN1, TBCEL, HTR3A, MGC39545,
SNORD14D, SNORD14E, HSPA8, SNORD14C, LINC02873, SIK3, FXYD2, ALLC, HYLS1, GRAMD1B, ADAMTS8, C11orf71, PUS3, RBM7, FXYD6-FXYD2, ZNF202, TRPC6, ROPN1B, EI24, SCN3B, STT3A, POU2F3, ACRV1, CHEK1, REXO2,
NNMT, USP2-AS1, OR4D5, ARHGEF12, OR6T1, NXPE1, SENCR, MIR4493, OR8D4, NRGN, VSIG2, TMPRSS13, ESAM, FXYD6, LOC100130428, LOC100507283, MSANTD2, NXPE4, ADAMTS15, TMCC1-DT, OR6M1, OAF, LOC100128242, KBTBD3, SORL1,
SIK3-IT1, TLCD5, AASDHPPT, LOC341056, NXPE2, TMEM225, LOC100507548, SIAE, CLMP, CCDC15, SPA17, LOC100507431, SNX19, THY1, APOA5, TREH, SCARNA2, TMEM167B, APOA1, APOC3, APOA4, ST14, VWA5A, GRIA4, LOC649133,
BUD13, FYRD1, TEX12, IL18, OR10S1, OR6X1, FLI1, BSX, PANX3, ZPR1, LINC01210, SOX14, UBASH3B, CASP12, PHLDB1, OR8G1, MSANTD4, SDHD, TIMM8B, KCNJ5-AS1, KCNJ5, SCN2B, BCO2, ACKR4, ACAD11,
LOC643733, HSPB2-C11orf52, ETS1, C11orf52, DDX6, FDXACB1, CFAP68, OR8G2P, NKAPD1, OR10G9, OR10G4, OR10G8, DLAT, DIXDC1, PIH1D2, IL10RA, OR8B2, HSPB2, SCN4B, OR8B3, NPHP3-ACAD11, CRYAB, UBA5, TP53AIP1, OR8B8,
SC5D, CARD17P, NPHP3, NFRKB, CASP4, JAML, CRTAM, ZBTB44, OR10G7, CARD18, CASP5, MIR100HG, JHY, TMPRSS4, OR8B4, FAM86JP, TAF13, IZUMO1R, ALG9, BLID, MIR125B1, CARD16, PTS, CASP1, ALG1L1P,
KCNJ1, MPZL3, TMEM45B, GPSM2, OR8A1, LOC100506870, PLET1, MPZL2, CLCC1, WDR47, ANKRD49, KMT2A, MIRLET7A2, MIR100, LOC100507165, MRE11, GPR83, TNFRSF10B, PANX1, PPP2R1B, OR8B12, MIR548L, MED17, UBE4A, SMIM35,
SIK2, CD3G, TMEM25, TTC36, NPHP3-AS1, CD3D, ARCN1, LOC100131626, VSTM5, CD3E, ATP5MG, RNU6-72P, TMEM108, SLC25A36, C11orf97, IFT46, HEPHL1, PDGFD, LAYN, HMCES, LOXL2, TPO, LINC00351, DDX10, BKGD,
SLC35F2, SNORD6, SNORA18, SNORD5, SNORA40, SNORA8, MIR1304, TAF1D, SNORA1, SNORA32, PIWIL4, MIR548I1, ALKBH8, C11orf87, ZBTB38, SLN, MIR34B, MIR34C, SCARNA9, SNORA25, GUCY1A2, DDI1, MIR1261, RDX, HOATZ,
CEP295, ARHGAP20, FUT4, PISRT1, TRIM77, ELMOD1, FZD3, SLITRK6, BTG4, ZC3H12C, CWF19L2, LOC643923, UBTFL1, TRIM49D2, TRIM53AP, TRIM49C, TRIM64, TRIM51EP, TRIM49D1, TRIM64B, TRIM49, ATE1, NAALAD2, KRTAP5-7, FDX1,
LOC644277, LAMP5, POU2AF3, MIR4693, SKCG-1, MIR4491, MYT1L, RNF5P1, LOC100132078, TM2D2, POU2AF1, LINC03042, RASA2, DEFB108B, CHORDC1, ADAM9, FAM86C1P, ZNF705EP, SESN3, SLC36A4, CFAP276, LRRC15, CCDC89, IDO1, TCIM,
IDO2, CREBZF, LOC100129203, LINC00353, NEU3, SMCO4, LOC646730, XRRA1, KRTAP5-8, KRTAP5-9, PCOLCE2, KRTAP5-11, PLS1, ADAM32, TRPC1, TMEM126B, TMEM126A, SYTL2, RAB38, SPCS2, RNF7, XRN1, KRTAP5-10, OR2AT4, ATR,
MIR3166, LOC100289361, ADAM5, CPB1, RNF169, U2SURP, GAB2, PAQR9

Low copy number (947):
MPDU1, SOX15, CD68, TP53, PPIL4, PCMT1, NUP43, LATS1, GINM1, KATNA1, ZC3H12D, TAB2, SUMO4, FXR2, SHBG, SAT2, GALNT2, LOC441601, UNC13A, ARID5A, ANKRD39, ANKRD23, SEMA4C, FAM178B, ZAP70,
CNNM3, PGBD5, MAL, MRPS5, NEURL3, ZNF514, ZNF2, SNAR-H, TRIM43, COX5B, DCHS1, ATP1B2, ADGRL1, PROM2, LOC643085, TRIM43B, KCNIP3, FAHD2A, FAM89A, DNAJB1, ANKRD20A8P, FAM95A, MIR1182, LOC100507373, PRKACA,
ASF1B, SAMD1, MIR639, C19orf67, GIPC1, TECR, MIR5589, GNPAT, FSAF1, TRIM67, LOC149373, LINC01104, RDH8, SLC35F3, PTGER1, MIR3127, CNNM4, CNNM3-DT, PKN1, LMAN2L, KANSL3, FER1L5, CRACDL, CNGA3, INPP4A,
SNRPGP15, C2orf92, VWA3B, ILK, TAF10, TMEM131, C1orf198, C3P1, DDX39A, ADGRE5, LOC113230, TEKTL1, TPM4, ANKRD36B, TPP1, FAHD2B, PALM3, ADRA2B, ASTL, DUSP2, SUGP2, LOC100506123, HAUS8, ACTR1B, COA5,
TEKT4, LOC442028, UNC50, AP1M1, FAM32A, HSH2D, CIB3, MGAT4A, RAB8A, LINC01354, SIPA1L2, RRP8, CALR3, CHERP, LONRF2, C19orf44, MRPL30, EPS15L1, CHST10, RTBDN, IQCN, RNASEH2A, PRDX2, JUNB, MIR5684,
BEST2, MIR3188, JUND, LSM4, LOC100506286, GET3, NLRP3, CREG2, RNF149, SNORD89, MIR5696, CNOT11, OR2B11, RFX8, SYCE2, CALR, FARSA, GCDH, MIR5695, MYO9B, DDA1, GTPBP3, ANO8, MRPL34, SMYD3,
KLF1, SNORD41, TRIR, TNPO2, LINC00661, AKAP8, TMEM59L, CRLF1, PLVAP, KLHL26, MIR4671, COL5A3, MPV17L2, WIZ, MIR1470, RASAL3, MITD1, ABHD8, AKAP8L, RAB3A, PGLYRP2, HOOK2, SPMIP3, LINC00905, SNRNP200,
NCAPH, CIAO1, ITPRIPL1, IFI30, CPAMD8, PIK3R2, TMEM127, MAST3, REX1BD, PRAM1, HNRNPM, ANKRD36, LOC100506076, LYPD8, CASP14, LOC648044, FBXW9, ARMC6, LOC440742, DHPS, OR2W5, DRC8, SLC25A42, TMEM161A, MEF2B,
BORCS8, BORCS8-MEF2B, ZNF496, ZBTB18, LOC339529, FCHO1, LIPT1, AFF3, SLC35E1, ZNF414, NR2C2AP, RFXANK, REV1, LYG2, STARD7-AS1, STARD7, IL27RA, UBA52, TMEM38A, LINC00184, LINC01127, IL1R2, MIR4772, IL18RAP, NMS,
PDCL3, IRF2BP2, NCAN, SLC1A6, PPAN, PPAN-P2RY11, SNORD105, SNORD105B, P2RY11, SHFL, ANGPTL6, TBC1D8, OR1I1, AGT, MAST1, MYO1F, NDUFB7, EIF3G, DNMT1, UCA1, SUGP1, WDR83, HAPLN4, TM6SF2, MAU2,
KXD1, SLC9A4, RPL31, RAD23A, KLF2, RANBP2, IER2, COLGALT1, STX10, SYDE1, DNASE2, BRD4, MED26, SMIM7, MAP1S, HACL2, LINC01101, WDR83OS, EN1, GLI2, OR2T34, MAN2B1, BST2, GCSAML-AS1, PGPEP1,
RPL23AP7, WASH2P, RABL2A, DDX11L2, MIR1302-3, FAM138B, CYP4F8, NID1, MIR640, PDE4C, COG2, OR2C3, C1QL2, PGBD2, CYP4F11, CYP4F3, OR14I1, OR2T27, OR2T35, GPR137B, ANKLE1, MIR3124, LOC729966, MIR3189, IL12RB1,
ZNF672, ZNF692, SH3BP5L, ARRDC2, GNG4, GDF15, TSNAX-DISC1, CATSPERE, CYP4F12, S1PR2, MIR1537, C2orf15, KIF26B, SCTR, NOTCH3, MVB12A, MAP4K4, EIF5B, CDC37, MIR1181, LYG1, TXNDC9, HNRNPU, DISC1, TYK2,
ARV1, CDKN2D, OLFM2, IL18R1, BRME1, TTC13, SLC9A2, ADAMTS10, GATAD2A, LINC01341, FKBP8, S1PR5, B3GALNT2, MIR24-2, MIR23AHG, ADSS2, RLN3, RFX1, ELL, ISYNA1, SSBP4, LRRC25, MIR4322, CRTC1, BABAM1,
TBCE, LINC01347, ICAM1, TARBP1, DESI2, KCNK1, AP1M2, XAB2, PCP2, CAMSAP3, PET100, ZSWIM4, B3GNT3, EXOC8, CYP4F2, USHBP1, SPRTN, EGLN1, NR2F6, OCEL1, STXBP2, COX20, DCAF15, PODNL1, LINC00582,
USE1, SLC44A2, CYP4F22, EPHX3, KIF28P, TMEM221, HOMER3, DDX49, BIN1, CC2D1A, TSNAX, SNRPD2P2, IL1R1, TRIP10, SH2D3A, GYPC, PTPN5, IGSF22, TMEM86A, OR2T5, RGL3, KCNN1, MYO7B, CCDC124, NXNL1,
RPL18A, JAK3, SNORA68, SLC5A5, MIR4427, EDARADD, EPOR, SWSAP1, RAB3D, TMEM205, CCDC159, PLPPR2, GCSAML, MRPL4, MIR27A, TSPAN16, MLLT1, TMEM37, TFCP2L1, MCEMP1, OR2G3, SCCPDH, OR2G2, TMEM177, PLD5,
CFAP221, RETN, AHCTF1, GPR108, COA6, C3, OR2T3, OR2T2, CACNA1A, STEAP3, PDE4A, KRI1, C19orf38, TMED1, TOMM20, MIR4748, MIR199A1, NT5DC4, MAP1LC3C, DNM2, ZNF669, LINC02897, NANOS3, ZNF670-ZNF695, ZNF695,
TSGA10, LOC100131131, MIR181D, MIR181C, MIR23A, LYST, RBM34, ATG4D, MIR1238, CCDC138, TMEM182, SLC67A2, ZNF670, SDCCAG8, MARCO, CARM1, NWD1, COPE, SNORA14B, ELAVL3, ICAM5, ICAM4, OR2AK2, OR2L8, OR2T8,
TNFSF14, OR7C2, ZNF653, OR2W3, OR11L1, OR10H2, CYP4F24P, OR10H3, OR10H1, OR10H5, ADGRE2, TRIM58, QTRT1, PRKCSH, ODAD3, OR2L13, OR10H4, ZNF333, BMAL1, ANGPTL8, DISC2, MAP3K21, KMO, ILF3, ILF3-DT,
KIAA1549L, ZGLP1, GALNT18, CNN1, TSSK6, SH3RF3, LGALS8, NDUFA13, PNPLA6, INSL3, OR2T1, LOC729164, MIR4266, HEATR1, CLEC17A, OR2T6, ECSIT, ZNF124, OR2L3, OR2L2, OR7A17, ART1, CHRNA10, LOC100499194, LINC01191,
PCNX2, GGPS1, CYP27C1, VAV1, ELOF1, ERCC3, TIMM29, YIPF2, PSD4, MIR638, IL1RN, IL38, IL36RN, PIN1, LINC01123, MIR4267, MIR4436B2, MIR4436B1, LIMS3-LOC440895, LIMS3, RGPD5, LOC440895, LOC100506563, DOCK6, MYOD1,
C19orf53, YJU2B, MRI1, KCNC1, EDAR, OR7C1, CNST, FCER2, LOC100507353, OPN3, UPF1, COMP, OR2M1P, MAP10, CLEC4G, ACTN2, OR2T29, DDX18, LOC100130331, CCDC93, TMEM185B, LGALS8-AS1, TRAPPC5, CERS1, GDF1,
TSN, TMEM163, NIBAN3, DBI, SLC25A23, CLASP1, SIN3B, IWS1, KANK2, OR2L5, OR7A5, OR7A10, FDX2, ICAM3, RAVER1, OR2L1P, CHRM3, MCOLN1, C2orf76, RNU4ATAC, NIFK, NIFK-AS1, TTL, POLR1B, CHCHD5,
LPAR2, SLC20A1, FLJ42351, LMO2, YJEFN3, INSIG2, ACTR3, PBX4, KEAP1, ARHGEF18, LIMS2, GPR17, NTPCR, OR2G6, KDM4B, SLC25A41, KHSRP, MIR3916, VN1R5, TUBB4A, DENND1C, ADGRE3, F2RL3, LOC100506922, PROC,
MIR4783, NAV2-AS5, NAV2-AS4, CHML, RALB, UHRF1, OR14A16, PPFIBP2, CRB3, SLC27A1, CLEC4M, CD209, RPS7P5, CILP2, PTPN18, IMP4, VMA22, OR1M1, MIR4435-2HG, MIR4435-2, ELF5, NCK2, OR2M5, OR2M2, FH,
OR2M3, OR2M4, OR7G2, ZP4, SAXO5, ZNF358, MTR, INHBB, MIR3940, LOC390877, GTF2F1, CAPS, MAP3K2, SPC24, CLEC4GP1, PGLS, CKAP2L, LOC100130856, AKT3, SAP130, SFT2D3, AMMECR1L, POLR2D, WDR33, TRPC2,
ART5, SLC35F5, MIR4782, GPR45, OR6F1, CSNK2A3, ECRG4, RGPD3, UXS1, PLEKHA7, OR13G1, TFB2M, TNFSF9, DPP10-AS1, MIR4677, LINC01114, PANTR1, LINC01102, ACSBG2, POU3F3, LOC100287010, FUT5, TUB, FUT3, USH1C,
OLFML1, ABCC8, GPR39, GMIP, OR1C1, FHL2, MALL, OR2T4, EPB41L5, OR2M7, PLGLA, OR14C36, PTPRS, DPP10, CEP170, EXO1, LOC255654, NAT10, PTPN4, CHRM3-AS2, MIR4486, FUT6, NRTN, ST6GAL2, ERO1B,
LOC100126784, WDR64, RYR2, DUS3L, UBL5, ACP5, RGS7, ACOXL, MGAT5, RGPD4-DT, RGPD4, TEAD1, ATP13A1, UGGT1, CNTNAP5, CAT, ABTB2, TGFBRAP1, EHF, PSPN, FMN2, ADGRE1, SAFB2, LINC01139, OTOG,
TINCR, INSC, FBN3, SAFB, C11orf91, MIR4265, SH3RF3-AS1, FBXL12, TSLIG2, LOC100506473, FBLN7, NRIP3, MICOS13, SCUBE2, NDUFA11, MIR4747, ALKBH7, ASCL3, TMEM9B, OR7G1, SULT1C5P, HSD11B1L, RPL36, ZNF490, PRR22,
CXCR4, MIR4428, MRPS9, OR2T33, OR2T12, GPR148, POTEJ, FAR2P3, CFC1, CYP4F30P, PRSS40A, POTEI, FAR2P2, LOC646743, CYP4F62P, CFC1B, SLC6A5, MIR7-3HG, ZNF317, MIR7-3, SNORD116-6, SNORD116-21, SNORD116-10, SNORD116-12, SNORD116-5,
SNORD116-7, SNORD116-9, SNORD116-8, SNORD116-4, SNORD116-3, SNORD116-20, SNORD116-19, SNORD116-18, SNORD116-11, SNORD116-13, SNORD116-15, SNORD116-14, SNORD116-17, SNORD116-16, SNORD116-2, MZT2A, TUBA3D, LOC150776, MIR4784, DPP9, PEX11G, LDLR, GREM2, ZNRF4, SLC5A7,
VMAC, SNORD116-1, CLPP, SPON1, ACER1, LOC100506929, LMO1, ADGRE4P, MIR5590, LOC100653162, ZNF791, MZT2B, TUBA3E, SMPD4, MIR3679, LOC401010, ARID4B, MERTK, SNORD116-22, LONP1, POTEKP, CD59, LOC100507460, EIF3F, ACMSD,
LOC100506675, LINC03124, SULT1C4, RASSF10, AMER3, SERGEF, AMPD3, NACC1, OR7G3, ZC3H8, SULT1C3, LYPD1, NAV2, WT1, DKK3, RAB6C, RAB6C-AS1, LOC389033, MED15P9, CCDC74B, POTEF, RCN1, PAX6-AS1, MIR4753, CCDC74A,
TMEM87B, DARS1, ARHGEF4, FAM168B, LOC151121, SMARCA4, HS6ST1, MIR4694, MCM6, CCNT2-AS1, KCNJ11, ARRDC5, CDRT15P3, FBXO3, MIR5691, LOC440910, RAB6D, POTEE, LINC01120, KRT8P41, RGPD8, PAX6, NXPH2, HPX, LCT,
RPL27A, LIMS1, CYB5R2, GCC2, LOC100505555, SNORA3A, SNORA3B, WT1-AS, CD320, MAP3K19, THSD7B, CCNT2, RPS28, NDUFA7, SEPTIN10, SOWAHC, KANK3, TRIM3, LOC100507600, MARCHF2, ACTL9, LOC100128573, HNMT, CERS4, APBB1,
PLEKHB2, IRAG1, LOC100128130, OR2Z1, ANGPTL4, LYPLA2P2, FSD1, DPP9-AS1, MTLN, MICAL2, ZNF846, ZNF101, STAP2, ZNF14, LOC100287160, FEM1A, PARVA, ZNF833P, TICAM1, ARFIP2, CCL25, MAP2K7

Gene set: KATO III
